Organism: Homo sapiens
Source: Harmonizome dataset Pathway Commons Protein-Protein Interactions
Set type: interacting protein
Association: protein-protein associations from low-throughput or high-throughput protein-protein interaction data
Measurement: association by data aggregation

Genes (822):
SUMO2, EIF3G, GNAS, ESYT1, MYO1C, ATP2B3, BMP2K, CSDE1, MATR3, DNAJC10, NSF, HADHA, UBA1, IARS1, SNRPA1, BACH2, CAMKK2, GNAI2, GAK, SF3A1, CPNE8, PSMA7, ITGB2, KLC1, GSK3B,
ACTN1, GTF2I, KLB, HSPA8, PLEKHA5, NR3C1, AGRN, UQCRC2, TECR, HSPD1, PSMD8, CAVIN1, DNM1L, DYNC1H1, AURKA, RPL17, STRAP, STAT3, RPS23, PRKCA, S100A9, LARS1, YWHAG, HRNR, SUMO1,
HNRNPM, PRKAG2, FAR1, SYNCRIP, SNRPB2, SRPK1, NOLC1, IGF2BP1, PRMT5, SEC63, HNRNPC, ATAD1, CHLSN, PABPC3, GOLGA2, FLNA, IDH1, APEH, TMED2, ATP5F1A, RPS24, HNRNPA3, HDAC1, ABI1, COPB2,
SMC4, RPL7, MAPK8, PAICS, PUF60, RPS3A, BCAP31, GALK1, DCTN2, ATP5F1B, CALD1, DYNLL1, GYS1, SCYL1, CSTF3, EIF3F, CCT5, COPG1, SCCPDH, IMPDH2, UBA7, PDHA1, GNAL, CDC42, ASAH1,
PSMD14, S100A8, NUAK1, PRKACB, TUBB8, TUBA4A, MYO1E, KRT9, CNOT10, PSMC5, SFXN3, ATAD3C, USP15, OGDH, MLEC, SUB1, KCTD12, RPL11, AP2A1, CSN2, CFL1, KRT7, RPLP0, PSMA4, EPPK1,
HAT1, MYH9, RPL35A, EPRS1, GNAT3, RPS7, ILF3, TPP1, ATP6V1H, CALR, CAP1, SERPINH1, LPCAT1, SART3, SUN2, MARK1, HNRNPUL1, YWHAZ, ILF2, DOCK8, TUBA1B, IKBKE, PRKAB2, PCBP1, DDR1,
COPG2, SNRPE, RBM10, PSMC3, RPS25, RPL30, RRBP1, AHCY, TANK, DMD, KRT6A, VDAC2, RPL22, SRP9, NDUFS1, PPM1B, EIF4A1, ARHGAP4, TUBB, NEK9, PPP1CB, KRT15, RAC1, SIK2, ABCD1,
SF3B4, SRP14, RPL14, THOC2, ACTG1, NRDC, NAT10, GART, SF3B2, YWHAE, NUMA1, UBE3C, ATP2B1, JUP, GSK3A, GLE1, ATXN10, ARHGEF2, PTCH2, CALCOCO2, HSP90AA2P, DLAT, TMED10, PSMD2, PPM1A,
IMMT, RPS10, EFTUD2, POLR2E, CAD, COL8A1, EIF4B, CLTA, AZI2, ENO1, TNPO1, PIK3C2A, RPS5, GNAI3, CARS1, GNAO1, PDCD6IP, VCP, XRCC4, TCOF1, HTATSF1, KIF2C, PFKL, PRKDC, YBEY,
PKM, CAND1, TNK1, SPTBN1, XRN2, LARP4B, RPL4, RPS15A, PSMD12, UBC, G3BP1, STK4, EIF3A, RPLP1, USP24, TUBA3C, PSMD11, ACTBL2, SMARCB1, CPT1A, KIF5A, SYK, ELAVL1, PCBP2, RPS14,
IGF2BP3, DSP, POLR1A, PDPK1, XRCC6, CAMK2G, SAG, FBXO22, AP3B1, ARHGAP32, KRT4, KRT8, EEF1A2, H2AX, MTREX, MVP, CDH2, MAPK14, BAG6, RBBP7, KRT78, KRT17, UBB, IPO5, HSPA1B,
KRT18, KRT13, CNOT3, CKAP4, OGDHL, SQOR, SEC23B, PRKAA1, H1-10, TRAP1, ANP32A, TUBB1, BABAM2, LRPPRC, CANX, PRPF19, PSMD1, RPL24, ATG7, CTTN, NEURL4, EXOSC10, NAP1L1, MDN1, LPCAT2,
RGS3, CAPN2, NPM1, DDOST, MET, KRT5, ARHGEF7, UPF1, MAP1B, RPL6, PSMD7, YES1, GAPDH, EIF3L, H2BC17, RPS12, PIGK, TBKBP1, NCAPG, RPS8, CYFIP1, SCYL2, ELMO2, LGALS3BP, AAK1,
IKBKB, BZW2, CLTC, KRT10, ACTL6A, ERLIN1, DST, PHB1, AP2B1, MCM4, SCAMP3, CAPRIN1, CDC37, RAN, MRE11, DHRS2, TP53BP1, EEA1, GRWD1, MTA2, PSMB1, EIF4G3, KRT73, PABPC4, WDR77,
EEF1G, RPL23, ATP6V1B2, KARS1, XPO1, PLS1, AGPAT5, APLP1, HNRNPF, DNM3, ZRANB2, DNAJC13, RNPEP, RPN1, SERPINB12, SFPQ, DNAJA1, DHX15, COLGALT1, DNAH3, ACTB, CCT8, EEF1D, DSC1, CTPS1,
CCNT1, GMPS, FLNB, RAD50, MARK2, EIF3I, IDS, CYRIB, HSP90AA4P, SLC25A24, EIF4A2, CYFIP2, UTRN, RPL8, ZNF326, PRKAG1, SGPL1, ILKAP, IPO7, ZWILCH, SF3B3, LMAN2, TUBAL3, DGKG, PSMC1,
NOMO1, LCP1, DPY30, RUVBL2, PRKACA, TUFM, GARS1, KIF5B, VPS35, PPP1CC, NQO2, HSP90AA1, FER, PPL, DARS1, RPS6KA4, KCTD3, TNK2, FLG2, EGFR, DHCR24, ACOX1, RPS21, DCD, TMOD3,
CORO7, RPS16, SH3BP1, HNRNPH1, TIMM50, CUL4B, MELK, HARS1, KIF5C, SPIN1, SNRNP40, GFPT2, PRDX1, KRT16, M6PR, ADK, ATP2A2, PKN1, SERPINB8, PRKCD, KRT6B, PSMD10, RUVBL1, HNRNPR, RANBP2,
GOLGB1, RPS6, ARRB1, PTK2B, MDM2, GCN1, CARD9, EIF3B, CCT3, MARK3, ERGIC3, RARS1, TMPO, RPL5, STK38L, ALAD, PSMB4, RBMX, PLEC, HEATR3, RPL13, TMED9, CDK3, CDC5L, CUL4A,
PSMC4, ANXA1, HSPA5, ATP6V1A, NIBAN1, SNRPD2, EIF3H, SIK3, HDAC6, RRM1, LYZ, WARS1, COPA, RBBP4, NUCLEOLIN, H2AC13, GNA13, CALM1, HNRNPD, HNRNPU, IKBKG, RPS3, DYNC1LI2, RPL18A, ATP2B4,
RPS18, STAU1, AURKB, FAM120A, ALDH18A1, PPP2R2A, PDHB, FASN, HSD17B4, ACACA, AARS1, POLR1G, ACLY, SACK1H, GEMIN4, CSE1L, HNRNPA2B1, CCT2, ACTG2, LARP1, RPL23A, DYNC1LI1, HADHB, PLIN3, MSH2,
KRT77, PLS3, RPL7A, ALDH2, IPO9, RPS20, CPSF6, YWHAQ, DNAJA2, IKBIP, DNM2, PRPF6, SRPRA, IPO8, PKN2, UBA52, CHI3L1, ATP2B2, MYO1F, EWSR1, OTULINL, TUBA1C, GRK2, ACTN3, PRKCSH,
PIM1, ATP1A1, RPSA, ATP2A1, SQSTM1, RPS6KA1, INA, DDX5, PPT1, RHOG, IQGAP1, PRPF4, PRMT1, PSMD13, ACTA1, EHD1, SDHA, QARS, PIK3R2, POLR1C, SNRNP200, YBX1, EXOC5, ARPC5, RPS26,
SPTAN1, COPE, HEBP1, CTPS2, LIMA1, GNA12, DPYSL2, RPL18, GEMIN5, YWHAB, RPS13, TRIM28, HACD3, HNRNPL, TNIK, SLC7A5, CSNK2A1, ATP4A, PSMC2, EZR, CCT6A, SCFD2, PSMD3, ROCK1, AHNAK,
FDFT1, PRPF8, TPR, DLST, GFPT1, PDIA6, STK10, KRT19, KPNB1, IDH2, PLAA, KIF3A, AIMP2, BUB3, TFG, ESYT2, DDX21, DHX9, TTN, WASHC5, HSP90AB1, PHGDH, XPO7, RPS11, SNRPD3,
AP1B1, FKBP8, RPL15, DYNC1I2, SLC25A13, ACTN4, MCM2, HNRNPUL2, RPL12, NIP7, HSPA7, MCM6, RPL31, CAT, ZYX, HSPB1, DGKZ, KRT14, HDLBP, EEF2, RPS6KA6, RPL19, RANGAP1, COPB1, ZMPSTE24,
SNRPD1, CNOT11, DNM1, GNL3, ARG1, SF3B1, CHMP2A, TGM3, POTEKP, STXBP5, RPS28, XRCC5, NCSTN, FUS, HSPA4, DGKH, TUBB4B, ABCD3, SLC1A5, ATP2A3, CAPZA1, HERC2, RPS6KA3, ATL3, POLD1,
XPOT, PPP2CB, SMARCA4, MPRIP, RPL27, MOGS, ADRM1, TUBB4A, RPS4X, ALDH3A2, EIF4G1, LMNA, KRT80, ARRB2, PFKP, H1-1, NOP2, ACTN2, THRAP3, GRK3, DDX20, RPL10, PSMA2, AKT1, TCP1,
ACOT8, TARS1, RPN2, LAMB2, RNH1, VARS1, RPS27, GANAB, DNAJC9, CAMK1D, ATAD3A, UBE2I, AP2M1, DDB1, NOP10, KHSRP, EIF3D, SERBP1, RPL10A, SURF4, RHOA, EIF3E, ERLIN2, ATP1A3, ATP1A2,
STK33, RPS29, PSMC6, PSMD6, LRRC8C, HNRNPAB, HNRNPK, RACK1, BMI1, DSG1, EIF3C, PSMA6, STK3, XPO4, MSH6, CCT4, RPS2, PDIA4, RPL13A, PTBP1, PSMD4, HSPA9, OPLAH, GPRC5A, DGKE,
CYRIA, MARK4, RPL37A, APOB, RPS6KA2, RPS9, TNPO2, STXBP2, HNRNPA1, RPS19, NSUN2, ULK3, ARR3, SLC3A2, PLOD1, CCT7, AFG3L2, ALYREF, FAF2, HMGB1, ECPAS, PRKAA2, ATP1A4, ALB, MAP3K11,
H1-2, FLII, TUBB3, KRT2, SLC25A12, ITGB4, PPIA, HEXA, AIMP1, ARFGEF2, HSP90AB4P, MYBBP1A, CLGN, DHCR7, HSP90B1, MARS1, MAP3K1, ANXA2, HSP90AB2P, NCKAP1L, RPL3, SPR, HSPH1, PABPC1, KRT1,
H4C6, STK38, SMC2, ALDH1L2, NONO, CAMK2D, MAPK1, PPP1CA, TBK1, LANCL1, MYL6, PPA2, GSN, RPL27A, PRR4, PRKAB1, TRIP13, PLA1A, POLR1E, HNRNPDL, OLA1, VIM

Set: KTN1
kinectin 1 (kinesin receptor). This gene encodes an integral membrane protein that is a member of the kinectin protein family. The encoded protein is primarily localized to the endoplasmic reticulum membrane. This protein binds kinesin and may be involved in intracellular organelle motility. This protein also binds translation elongation factor-delta and may be involved in the assembly of the elongation factor-1 complex. Alternate splicing results in multiple transcript variants of this gene. [provided by RefSeq, Aug 2012] (NCBI Entrez Gene Database, 3895)
Link: http://www.ncbi.nlm.nih.gov/gene/3895
